# beta-endorphin binding

Organism: Homo sapiens
Source: Gene Ontology annotations
Aspect: molecular function
Evidence codes: IEA electronic annotation

Binding to beta-endorphin, a peptide generated by the cleavage of pro-opiomelanocortin.

Genes annotated directly (1):
- IDE (insulin degrading enzyme): enables, IEA

Identifier: GO:0031626
Parent terms: is a binding
